microRNA set: GO0097028 dendritic cell differentiation
Species: Homo sapiens
Database: miEAA, miRWalk GO mature

microRNAs (9):
hsa-miR-1-3p hsa-miR-124-3p hsa-miR-150-5p hsa-miR-155-5p hsa-miR-199b-5p hsa-miR-222-3p hsa-miR-335-5p hsa-miR-34a-5p hsa-miR-375-3p
